Organism: Bos taurus
Source: Gene Ontology annotations
Aspect: molecular function
Evidence codes: EXP inferred from experiment; IBA biological aspect of ancestor; IEA electronic annotation; ISS sequence or structural similarity

Genes annotated directly (5):
- CASTOR1 (cytosolic arginine sensor for mTORC1 subunit 1): enables, IEA; ISS
- INHA (inhibin subunit alpha): contributes to, IEA
- INHBA (inhibin subunit beta A): contributes to, IEA
- LAPTM5 (lysosomal protein transmembrane 5): enables, IEA; IBA
- TMSB4 (thymosin beta-4-like): enables, EXP PMID:15039431; EXP PMID:22193718; EXP PMID:2261438; EXP PMID:8269922; 1 more

Genes annotated directly: enables, IEA (20):
- CDKN1A (cyclin dependent kinase inhibitor 1A)
- SMO (smoothened, frizzled class receptor)
- YWHAB (tyrosine 3-monooxygenase/tryptophan 5-monooxygenase activation protein beta)
- SEC14L1 (SEC14 like lipid binding 1)
- GREM1 (gremlin 1, DAN family BMP antagonist)
- ZNFX1 (zinc finger NFX1-type containing 1)
- NBL1 (NBL1, DAN family BMP antagonist)
- HSPA5 (heat shock protein family A (Hsp70) member 5)
- DDX56 (DEAD-box helicase 56)
- TARBP2 (TARBP2 subunit of RISC loading complex)
- MGRN1 (mahogunin ring finger 1)
- SAG (S-antigen visual arrestin)
- INSIG1 (insulin induced gene 1)
- TMC8 (transmembrane channel like 8)
- SUFU (SUFU negative regulator of hedgehog signaling)
- CER1 (cerberus 1, DAN family BMP antagonist)
- BRAP (BRCA1 associated protein)
- SNCA (synuclein alpha)
- MDFI (MyoD family inhibitor)
- KIFBP (kinesin family binding protein)

Genes annotated directly: enables, IBA (5):
DZIP1 TMSB10 FRMD1 A0A3Q1LTD7 NFKBIE

Genes annotated directly: enables, ISS (4):
- CLU (clusterin)
- IMPACT (impact RWD domain protein)
- SESN2 (sestrin 2)
- YWHAG (tyrosine 3-monooxygenase/tryptophan 5-monooxygenase activation protein gamma)

Genes annotated directly: enables, ISS; IEA (4):
GABARAP PDCD5 SFN YWHAZ

GO term: protein sequestering activity
Binding to a protein to prevent it from interacting with other partners or to inhibit its localization to the area of the cell or complex where it is active.
Identifier: GO:0140311
Parent terms: is a molecular sequestering activity
Child terms with annotated genes: actin monomer sequestering activity (1)
